Organism: Danio rerio
Source: Alliance of Genome Resources disease annotations
Evidence codes: IEA electronic annotation

Associated genes (9):
- atp1a3b (ATPase Na+/K+ transporting subunit alpha 3b): implicated via orthology, IEA based on Atpα (Dme)
- atp1a2a (ATPase Na+/K+ transporting subunit alpha 2a): implicated via orthology, IEA based on Atpα (Dme)
- atp1a1b (ATPase Na+/K+ transporting subunit alpha 1b): implicated via orthology, IEA based on ATP1A1 (Hsa), Atpα (Dme)
- atp1a1a.4 (ATPase Na+/K+ transporting subunit alpha 1a, tandem duplicate 4): implicated via orthology, IEA based on ATP1A1 (Hsa), Atpα (Dme)
- atp1a1a.1 (ATPase Na+/K+ transporting subunit alpha 1a, tandem duplicate 1): implicated via orthology, IEA based on ATP1A1 (Hsa), Atpα (Dme)
- atp1a1a.2 (ATPase Na+/K+ transporting subunit alpha 1a, tandem duplicate 2): implicated via orthology, IEA based on ATP1A1 (Hsa), Atpα (Dme)
- atp1a1a.3 (ATPase Na+/K+ transporting subunit alpha 1a, tandem duplicate 3): implicated via orthology, IEA based on ATP1A1 (Hsa), Atpα (Dme)
- atp1a1a.5 (ATPase Na+/K+ transporting subunit alpha 1a, tandem duplicate 5): implicated via orthology, IEA based on ATP1A1 (Hsa), Atpα (Dme)
- atp1a3a (ATPase Na+/K+ transporting subunit alpha 3a): implicated via orthology, IEA based on Atpα (Dme)

Disease: Charcot-Marie-Tooth disease type 2DD
A Charcot-Marie-Tooth disease type 2 characterized by neuropathy mainly affecting the lower limbs that has material basis in heterozygous mutation in the ATP1A1 gene on chromosome 1p13.1.
Identifier: DOID:0111558
Synonyms: ATP1A1-related autosomal dominant Charcot-Marie-Tooth disease type 2; ATP1A1-related CMT2; Charcot-Marie-Tooth disease, axonal, type 2DD; Charcot-Marie-Tooth neuropathy, type 2DD; CMT2DD
Parent terms: is a Charcot-Marie-Tooth disease type 2; is a autosomal dominant disease
